microRNA set: MAPK1
Species: Homo sapiens
Database: miEAA, miRTarBase mature

microRNAs (178):
hsa-miR-4301, hsa-miR-550a-3p, hsa-miR-660-3p, hsa-miR-4796-3p, hsa-miR-4430, hsa-miR-143-3p, hsa-miR-6858-5p, hsa-miR-3927-3p, hsa-miR-19b-3p, hsa-miR-17-5p, hsa-miR-7973, hsa-miR-6829-3p, hsa-miR-504-3p, hsa-miR-4279, hsa-miR-668-3p, hsa-miR-519a-3p, hsa-miR-378a-3p, hsa-miR-1307-3p, hsa-miR-1268a, hsa-miR-499a-3p, hsa-miR-4695-3p, hsa-miR-4725-3p, hsa-miR-196a-5p, hsa-miR-766-3p, hsa-miR-6769b-3p,
hsa-miR-6883-3p, hsa-miR-6777-3p, hsa-miR-6499-3p, hsa-miR-6789-3p, hsa-miR-6859-3p, hsa-miR-3157-3p, hsa-miR-5003-5p, hsa-miR-3135b, hsa-miR-4253, hsa-miR-3183, hsa-miR-6867-3p, hsa-miR-130b-3p, hsa-miR-519c-3p, hsa-miR-769-5p, hsa-miR-487a-3p, hsa-miR-513a-5p, hsa-miR-1255a, hsa-miR-3936, hsa-miR-1268b, hsa-miR-122-5p, hsa-miR-4768-3p, hsa-miR-454-3p, hsa-miR-519d-3p, hsa-miR-181b-3p, hsa-miR-4324,
hsa-miR-6786-3p, hsa-miR-1200, hsa-miR-6894-5p, hsa-miR-6845-3p, hsa-miR-6720-5p, hsa-miR-329-3p, hsa-miR-451a, hsa-miR-4692, hsa-miR-4708-5p, hsa-miR-499b-3p, hsa-miR-6741-3p, hsa-miR-1244, hsa-miR-28-5p, hsa-miR-6512-3p, hsa-miR-4469, hsa-miR-4286, hsa-miR-5590-3p, hsa-miR-4639-3p, hsa-miR-301b-3p, hsa-miR-93-5p, hsa-miR-132-3p, hsa-miR-4784, hsa-miR-6869-5p, hsa-miR-129-5p, hsa-miR-5581-5p,
hsa-miR-3150a-3p, hsa-miR-7111-3p, hsa-miR-450a-2-3p, hsa-miR-3614-3p, hsa-miR-19a-3p, hsa-miR-3605-5p, hsa-miR-6085, hsa-miR-20a-5p, hsa-miR-185-3p, hsa-miR-6846-3p, hsa-miR-4691-3p, hsa-miR-548ah-5p, hsa-miR-6831-5p, hsa-miR-6888-5p, hsa-let-7b-5p, hsa-miR-6857-5p, hsa-miR-6808-3p, hsa-miR-6873-3p, hsa-miR-3150b-3p, hsa-miR-4295, hsa-miR-1470, hsa-miR-181a-5p, hsa-miR-5693, hsa-miR-214-3p, hsa-miR-454-5p,
hsa-miR-519b-3p, hsa-miR-3927-5p, hsa-miR-199a-3p, hsa-miR-4761-3p, hsa-miR-1255b-5p, hsa-miR-4271, hsa-miR-6853-5p, hsa-miR-20b-5p, hsa-miR-3652, hsa-miR-320a-3p, hsa-miR-4689, hsa-miR-544b, hsa-miR-6813-5p, hsa-miR-4638-5p, hsa-miR-4514, hsa-miR-6791-3p, hsa-miR-30a-5p, hsa-miR-6734-3p, hsa-miR-106a-5p, hsa-miR-4252, hsa-miR-4703-3p, hsa-miR-18b-3p, hsa-miR-6849-3p, hsa-miR-6810-5p, hsa-miR-2110,
hsa-miR-130a-3p, hsa-miR-6792-3p, hsa-miR-573, hsa-miR-585-3p, hsa-miR-7113-3p, hsa-miR-3609, hsa-miR-6780b-5p, hsa-miR-498-5p, hsa-miR-4741, hsa-miR-6763-5p, hsa-miR-92b-3p, hsa-miR-142-5p, hsa-miR-4261, hsa-miR-4643, hsa-miR-216b-5p, hsa-miR-154-3p, hsa-miR-4685-3p, hsa-miR-4297, hsa-miR-6773-3p, hsa-miR-335-5p, hsa-miR-4691-5p, hsa-miR-106b-5p, hsa-miR-5190, hsa-miR-143-5p, hsa-miR-196b-5p,
hsa-miR-526b-3p, hsa-miR-4770, hsa-miR-3157-5p, hsa-miR-5698, hsa-miR-4795-5p, hsa-miR-15b-5p, hsa-miR-6088, hsa-miR-4438, hsa-miR-449b-3p, hsa-miR-6862-5p, hsa-miR-6817-3p, hsa-miR-4723-3p, hsa-miR-4675, hsa-miR-371b-3p, hsa-miR-3616-5p, hsa-miR-7110-3p, hsa-miR-3666, hsa-miR-494-3p, hsa-miR-197-3p, hsa-miR-9-3p, hsa-miR-301a-3p, hsa-miR-4667-3p, hsa-miR-4287, hsa-miR-5000-5p, hsa-miR-584-5p,
hsa-miR-4420, hsa-miR-181b-2-3p, hsa-miR-4433a-3p
